Organism: Canis lupus familiaris
Source: Gene Ontology annotations
Aspect: biological process
Evidence codes: IEA electronic annotation

Genes annotated directly (1):
- BMP4 (bone morphogenetic protein 4): involved in, IEA

GO term: tendon cell differentiation
The process in which a relatively unspecialized cell acquires the specialized features of a tendon cell. Tendon cell are elongated fibrocytes in which the cytoplasm is stretched between the collagen fibres of the tendon. Tendon cells have a central cell nucleus with a prominent nucleolus, a well-developed rough endoplasmic reticulum, and are responsible for synthesis and turnover of tendon fibres and ground substance.
Identifier: GO:0035990
Synonyms: muscle attachment cell differentiation
Parent terms: is a cell differentiation; part of tendon formation
